Kit receptor signaling pathway
Homo sapiens, miEAA, miRPathDB WikiPathways mature

microRNAs (83):
- hsa-miR-124-3p
- hsa-miR-1255a
- hsa-miR-1255b-5p
- hsa-miR-125a-5p
- hsa-miR-125b-5p
- hsa-miR-126-3p
- hsa-miR-1268a
- hsa-miR-1268b
- hsa-miR-128-3p
- hsa-miR-135a-5p
- hsa-miR-139-5p
- hsa-miR-141-3p
- hsa-miR-142-5p
- hsa-miR-143-3p
- hsa-miR-155-5p
- hsa-miR-15b-5p
- hsa-miR-181a-5p
- hsa-miR-182-3p
- hsa-miR-182-5p
- hsa-miR-184
- hsa-miR-195-5p
- hsa-miR-196b-3p
- hsa-miR-196b-5p
- hsa-miR-19a-3p
- hsa-miR-200a-3p
- hsa-miR-200b-3p
- hsa-miR-200c-3p
- hsa-miR-203a-3p
- hsa-miR-203a-5p
- hsa-miR-204-5p
- hsa-miR-205-5p
- hsa-miR-206
- hsa-miR-21-5p
- hsa-miR-218-1-3p
- hsa-miR-218-5p
- hsa-miR-22-3p
- hsa-miR-221-3p
- hsa-miR-222-3p
- hsa-miR-223-3p
- hsa-miR-224-5p
- hsa-miR-23a-3p
- hsa-miR-23b-3p
- hsa-miR-29a-3p
- hsa-miR-29b-1-5p
- hsa-miR-29b-3p
- hsa-miR-30c-5p
- hsa-miR-3134
- hsa-miR-3157-3p
- hsa-miR-33a-5p
- hsa-miR-33b-5p
- hsa-miR-34a-5p
- hsa-miR-34b-3p
- hsa-miR-34c-5p
- hsa-miR-365a-3p
- hsa-miR-371b-3p
- hsa-miR-378a-3p
- hsa-miR-3927-5p
- hsa-miR-424-5p
- hsa-miR-429
- hsa-miR-448
- hsa-miR-449a
- hsa-miR-451a
- hsa-miR-455-5p
- hsa-miR-4632-3p
- hsa-miR-4643
- hsa-miR-487a-3p
- hsa-miR-494-3p
- hsa-miR-497-5p
- hsa-miR-5089-3p
- hsa-miR-518a-5p
- hsa-miR-527
- hsa-miR-550a-3p
- hsa-miR-5581-3p
- hsa-miR-5590-3p
- hsa-miR-585-3p
- hsa-miR-663a
- hsa-miR-668-3p
- hsa-miR-6755-5p
- hsa-miR-6846-3p
- hsa-miR-6859-3p
- hsa-miR-7973
- hsa-miR-9-3p
- hsa-miR-96-5p
